# INTELLECTUAL DEVELOPMENTAL DISORDER WITH HYPERTELORISM AND DISTINCTIVE FACIES

Organism: Homo sapiens
Source: Rat Genome Database disease ontology annotations
Evidence codes: IAGP association of genotype and phenotype

Genes annotated directly (1):
- CCNK (cyclin K): IAGP from OMIM; IAGP from ClinVar PMID:25741868; IAGP from ClinVar PMID:30122539

Identifier: DOID:9009238
Synonyms: IDDHDF
Parent terms: is a intellectual disability; is a Facies; is a Hypertelorism
